GO Molecular Function Annotations 2025
Organism: Homo sapiens
Source: Harmonizome
curated annotations of genes with molecular functions

## coenzyme A transmembrane transporter activity
Enables the directed movement of coenzyme A across a membrane into, out of or within a cell, or between cells. Coenzyme A, 3'-phosphoadenosine-(5')diphospho(4')pantatheine, is an acyl carrier in many acylation and acyl-transfer reactions in which the intermediate is a thiol ester. (Gene Ontology, GO_0015228)
Genes: SLC25A16, SLC25A17, SLC25A42

## ceramide-1-phosphate phosphatase activity
Genes: PLPP1, PLPP2, PLPP3

## temperature-gated cation channel activity
Catalysis of the transmembrane transfer of a cation by a channel that opens in response to a temperature stimulus (e.g. exposure to a temperature range different than the optimal temperature for that organism). (Gene Ontology, GO_0097604)
Genes: KCNK4, TRPA1

## galactosylceramidase activity
Catalysis of the reaction: D-galactosyl-N-acylsphingosine + H2O = D-galactose + N-acylsphingosine. (Gene Ontology, GO_0004336)
Genes: GALC, GBA3, LCT

## vanadium ion transmembrane transporter activity
Genes: SLC11A2

## L-valine transmembrane transporter activity
Genes: SLC43A1

## IDP phosphatase activity
Genes: ENTPD5, ENTPD6, NUDT16

## lead ion transmembrane transporter activity
Catalysis of the transfer of lead (Pb) ions from one side of a membrane to the other. (Gene Ontology, GO_0015094)
Genes: SLC11A2

## threonine-tRNA ligase activity
Catalysis of the reaction: ATP + L-threonine + tRNA(Thr) = AMP + diphosphate + L-threonyl-tRNA(Thr). (Gene Ontology, GO_0004829)
Genes: TARS1, TARS2, TARS3

## L-histidine transmembrane transporter activity
Catalysis of the transfer of L-histidine from one side of a membrane to the other. L-histidine is 2-amino-3-(1H-imidazol-4-yl)propanoic acid. (Gene Ontology, GO_0005290)
Genes: SLC15A4, SLC38A3, SLC38A5, SLC66A1, SLC7A1

## histone H2AXY142 phosphatase activity
Genes: EYA1, EYA2, EYA3

## 2-oxoadipate dehydrogenase activity
Genes: DHTKD1

## thiamine triphosphate phosphatase activity
Genes: THTPA

## UDP-glucose 4-epimerase activity
Catalysis of the reaction: UDP-glucose = UDP-galactose. (Gene Ontology, GO_0003978)
Genes: GALE

## myosin-light-chain-phosphatase activity
Catalysis of the reaction: myosin light-chain phosphate + H2O = myosin light chain + phosphate. (Gene Ontology, GO_0050115)
Genes: PPP1CB

## fluoride transmembrane transporter activity
Genes: MFSD8

## glutaryl-CoA dehydrogenase activity
Catalysis of the reaction: glutaryl-CoA + acceptor = crotonoyl-CoA + CO2 + reduced acceptor. (Gene Ontology, GO_0004361)
Genes: GCDH

## cGMP-dependent protein kinase activity
Catalysis of the reaction: ATP + a protein = ADP + a phosphoprotein. This reaction requires the presence of cGMP. (Gene Ontology, GO_0004692)
Genes: PRKG1, PRKG2

## DNA-(abasic site) binding
Genes: APEX1, HMCES

## uridine transmembrane transporter activity
Genes: SLC28A1, SLC28A2, SLC28A3, SLC29A1, SLC29A2, SLC29A3

## carnitine O-acyltransferase activity
Catalysis of the transfer of an acyl group to an oxygen atom on the carnitine molecule. (Gene Ontology, GO_0016406)
Genes: CPT1A, CPT1B, CPT1C, CPT2, CRAT, CROT

## ornithine decarboxylase activator activity
Upregulation of the activity of the enzyme ornithine decarboxylase. (Gene Ontology, GO_0042978)
Genes: AZIN1, AZIN2

## double-stranded RNA adenosine deaminase activity
Catalysis of the reaction: adenosine + H2O = inosine + NH3, in a double-stranded RNA molecule. (Gene Ontology, GO_0003726)
Genes: ADAD1, ADAD2, ADAR, ADARB1, ADARB2

## D-lactate dehydrogenase activity
Genes: LDHD

## histone H3T6 kinase activity
Genes: PRKCA, PRKCB

## RNA ligase (GTP) activity
Genes: RTCB

## peptidoglycan transmembrane transporter activity
Genes: SLC15A3, SLC15A4

## histone H3S28 kinase activity
Genes: RPS6KA4, RPS6KA5

## silver ion transmembrane transporter activity
Genes: SLC31A1

## histone succinyltransferase activity
Genes: KAT2A

